microRNA set: Ly6e
Species: Mus musculus
Database: miEAA, NPInter mature

microRNAs (25):
- mmu-miR-1224-5p
- mmu-miR-124-3p
- mmu-miR-15a-3p
- mmu-miR-15b-3p
- mmu-miR-16-1-3p
- mmu-miR-1906
- mmu-miR-1907
- mmu-miR-1950
- mmu-miR-1951
- mmu-miR-195a-5p
- mmu-miR-199a-3p
- mmu-miR-199b-3p
- mmu-miR-214-3p
- mmu-miR-217-5p
- mmu-miR-298-5p
- mmu-miR-322-3p
- mmu-miR-3475-3p
- mmu-miR-423-3p
- mmu-miR-497a-5p
- mmu-miR-671-3p
- mmu-miR-705
- mmu-miR-709
- mmu-miR-761
- mmu-miR-883a-3p
- mmu-miR-883b-3p
